Organism: Danio rerio
Source: Alliance of Genome Resources disease annotations
Evidence codes: IEA electronic annotation

Associated genes (1):
- fbxo43 (F-box protein 43): implicated via orthology, IEA based on FBXO43 (Hsa)

Disease: spermatogenic failure 64
A spermatogenic failure characterized by male infertility due to oligoasthenoteratozoospermia or nonobstructive azoospermia that has material basis in homozygous or compound heterozygous mutation in the FBXO43 gene on chromosome 8q22.2.
Identifier: DOID:0112353
Synonyms: SPGF64
Parent terms: is a autosomal recessive disease; is a spermatogenic failure
